cellular response to xenobiotic stimulus
Mus musculus, Gene Ontology annotations

Any process that results in a change in state or activity of a cell (in terms of movement, secretion, enzyme production, gene expression, etc.) as a result of a stimulus from a xenobiotic, a compound foreign to the organism exposed to it. It may be synthesized by another organism (like ampicilin) or it can be a synthetic chemical.

Identifier: GO:0071466
Parent terms: is a response to xenobiotic stimulus; is a cellular response to chemical stimulus
Child terms with annotated genes: xenobiotic metabolic process (138)
Aspect: biological process
Evidence codes: IDA direct assay; IEA electronic annotation; IEP expression pattern; IGI genetic interaction; IMP mutant phenotype; ISO sequence orthology; ISS sequence or structural similarity

Genes annotated directly (44):
- Abcc9 (ATP-binding cassette, sub-family C member 9): acts upstream of or within, IDA PMID:24037327; IMP PMID:24037327
- Adipoq (adiponectin, C1Q and collagen domain containing): involved in, IDA PMID:19109165
- Aim2 (absent in melanoma 2): acts upstream of or within, ISO PMID:19158679
- Akap5 (A kinase anchor protein 5): acts upstream of or within, IMP PMID:23259949
- Ankrd1 (ankyrin repeat domain 1): involved in, IDA (occurs in metanephric podocyte) PMID:17239933
- Blm (Bloom syndrome, RecQ like helicase): acts upstream of or within, IGI with Fancb (has input mitomycin C) PMID:25520194
- Braf (B-Raf proto-oncogene, serine/threonine kinase): acts upstream of or within, IDA PMID:22628551
- Ccl4 (C-C motif chemokine ligand 4): acts upstream of or within, IDA PMID:24486487
- Cd69 (CD69 antigen): involved in, IEP PMID:19109165
- Cers1 (ceramide synthase 1): involved in, IEA; ISO
- Crhbp (corticotropin releasing hormone binding protein): involved in, IDA PMID:15976007
- Crkl (Crk like proto-oncogene, adaptor protein): acts upstream of or within, IDA PMID:29581031
- E2f1 (E2F transcription factor 1): acts upstream of or within, IDA PMID:24726645
- Fancb (Fanconi anemia, complementation group B): acts upstream of or within, IGI with Blm (has input mitomycin C) PMID:25520194; IGI with Recql5 (has input mitomycin C) PMID:25520194; IMP (has input mitomycin C) PMID:25520194
- Gas6 (growth arrest specific 6): involved in, ISS; ISO; IEA
- Gpld1 (glycosylphosphatidylinositol specific phospholipase D1): involved in, ISS; ISO
- Gstm1 (glutathione S-transferase, mu 1): acts upstream of or within, IDA PMID:8512323
- Gstm3 (glutathione S-transferase, mu 3): acts upstream of or within, IDA PMID:8512323
- Il1b (interleukin 1 beta): acts upstream of or within, ISO PMID:19158679
- Kcnq1 (potassium voltage-gated channel, subfamily Q, member 1): involved in, IEA; ISO
- Kcnq2 (potassium voltage-gated channel, subfamily Q, member 2): acts upstream of or within, IDA PMID:23259949
- Kcnq3 (potassium voltage-gated channel, subfamily Q, member 3): acts upstream of or within, IDA PMID:23259949
- Mcm7 (minichromosome maintenance complex component 7): acts upstream of or within, IDA PMID:24726645
- Mcpt1 (mast cell protease 1): acts upstream of or within, IDA PMID:24486487
- Mef2c (myocyte enhancer factor 2C): involved in, IDA PMID:16775627
- Mir7116 (microRNA 7116): acts upstream of or within, IDA (has input N-methyl-4-phenylpyridinium) PMID:28543680
- Mylk (myosin, light polypeptide kinase): acts upstream of or within, IDA PMID:18524939
- Nfe2l2 (nuclear factor, erythroid derived 2, like 2): acts upstream of or within, IMP PMID:24486487
- Nos2 (nitric oxide synthase 2, inducible): acts upstream of or within, IDA PMID:24486487
- Pcna (proliferating cell nuclear antigen): acts upstream of or within, IDA PMID:24726645
- Pde4a (phosphodiesterase 4A, cAMP specific): acts upstream of or within, IDA PMID:11267656
- Pde4b (phosphodiesterase 4B, cAMP specific): acts upstream of or within, IDA PMID:11267656
- Ppm1e (protein phosphatase 1E (PP2C domain containing)): involved in, IEA; ISO
- Ppp1r12a (protein phosphatase 1, regulatory subunit 12A): acts upstream of or within, IDA PMID:18524939
- Ppp1r14a (protein phosphatase 1, regulatory inhibitor subunit 14A): acts upstream of or within, IDA PMID:18524939
- Prkaa2 (protein kinase, AMP-activated, alpha 2 catalytic subunit): acts upstream of or within, IMP PMID:23918774
- Prnp (prion protein): acts upstream of or within, IDA PMID:16254249
- Rb1 (RB transcriptional corepressor 1): acts upstream of or within, IMP PMID:24726645
- Recql5 (RecQ protein-like 5): acts upstream of or within, IGI with Fancb (has input mitomycin C) PMID:25520194; IMP (has input mitomycin C) PMID:25520194
- Rnf149 (ring finger protein 149): acts upstream of or within, IDA PMID:22628551
- Slamf8 (SLAM family member 8): acts upstream of or within, IMP PMID:22593622
- Tfrc (transferrin receptor): acts upstream of or within, ISO PMID:16254249
- Uchl1 (ubiquitin carboxy-terminal hydrolase L1): involved in, IDA PMID:23064229
- Wnk4 (WNK lysine deficient protein kinase 4): involved in, IMP PMID:31496133

Genes annotated directly: involved in, ISO (7):
Nr1h4, Kcnh2, Slc18a2, Serpine1, Asic2, Myc, Kcne2

Genes annotated directly: involved in, ISS; IEA; ISO (4):
- Fbp1 (fructose bisphosphatase 1)
- Htr1b (5-hydroxytryptamine (serotonin) receptor 1B)
- Ppm1f (protein phosphatase 1F (PP2C domain containing))
- Rbm22 (RNA binding motif protein 22)

Genes annotated directly: involved in, IEA (13):
- Abca1 (ATP-binding cassette, sub-family A member 1)
- Acer2 (alkaline ceramidase 2)
- Cad (carbamoyl-phosphate synthetase 2, aspartate transcarbamylase, and dihydroorotase)
- Ccl2 (C-C motif chemokine ligand 2)
- Edn1 (endothelin 1)
- Itgb3 (integrin beta 3)
- Kcnc1 (potassium voltage gated channel, Shaw-related subfamily, member 1)
- Nkx3-1 (NK3 homeobox 1)
- Ppp1r9b (protein phosphatase 1, regulatory subunit 9B)
- Prkaa1 (protein kinase, AMP-activated, alpha 1 catalytic subunit)
- Ren1 (renin 1 structural)
- Sox10 (SRY (sex determining region Y)-box 10)
- Trp53 (transformation related protein 53)

Further genes annotated to more specific terms (136):
Aadac, Abcb11, Abcc2, Abhd10, Acaa1a, Acaa1b, Acsl1, Ahr, Ahrr, Aip, Akr1c12, Akr1c13, Aldh2, Aox1, Aox2, Aox3, Aox4, As3mt, Bphl, Cbr1, Cbr1b, Cryz, Cyp1a1, Cyp1a2, Cyp1b1,
Cyp26a1, Cyp26b1, Cyp2a12, Cyp2a4, Cyp2a5, Cyp2ab1, Cyp2b10, Cyp2b13, Cyp2b19, Cyp2b23, Cyp2b9, Cyp2c23, Cyp2c29, Cyp2c37, Cyp2c38, Cyp2c39, Cyp2c40, Cyp2c50, Cyp2c54, Cyp2c55, Cyp2c65, Cyp2c66, Cyp2c67, Cyp2c68, Cyp2c69,
Cyp2c70, Cyp2d10, Cyp2d11, Cyp2d22, Cyp2d26, Cyp2d34, Cyp2d9, Cyp2e1, Cyp2f2, Cyp2j12, Cyp2j5, Cyp2j6, Cyp2j7, Cyp2j8, Cyp2r1, Cyp2s1, Cyp2t4, Cyp2u1, Cyp2w1, Cyp3a11, Cyp3a16, Cyp3a41a, Cyp3a44, Cyp46a1, Cyp4b1,
Cyp4f15, Dpyd, Fmo1, Fmo2, Fmo3, Fmo4, Fmo5, Fmo6, Grin1, Gsta1, Gsta2, Gsta3, Gsta4, Gsta5, Gstm2, Gstm4, Gstm5, Gstm7, Gsto1, Gsto2, Gstp1, Gstp2, Gstp3, Gstt1, Guk1,
Hemk2, Hnf4a, Nceh1, Nos1, Nr1i2, Nudt15, Pon3, Prkce, Rbbp9, Rora, Rorc, Slco1a1, Slco1a6, Slco1b2, Sult1a1, Sult1b1, Sult1c1, Sult2a1, Sult2a2, Sult2a3, Sult2a4, Sult2a5, Sult2a6, Sult2a7, Sult2a8,
Tpmt, Ugt1a1, Ugt1a6a, Ugt1a6b, Ugt2a1, Ugt2a2, Ugt2a3, Ugt2b1, Ugt2b34, Upp2, Vkorc1
